Compound: perphenazine
Species: Homo sapiens
Database: DSigDB
Evidence: PubChem bioassay activity

Targets (29):
- DRD2 (dopamine receptor D2)
- CHRM4 (cholinergic receptor muscarinic 4)
- GFER (growth factor, augmenter of liver regeneration)
- MAP4K2 (mitogen-activated protein kinase kinase kinase kinase 2)
- MLLT3 (MLLT3 super elongation complex subunit): AC50_uM 12.41 uM
- DRD1 (dopamine receptor D1): Potency 0.7943 uM
- TP53 (tumor protein p53): Potency 10.0 uM; Potency 15.8489 uM
- PREPL (prolyl endopeptidase like)
- HTR2A (5-hydroxytryptamine receptor 2A)
- APAF1 (apoptotic peptidase activating factor 1)
- GMNN (geminin DNA replication inhibitor): Potency 20.5962 uM
- CBX1 (chromobox 1): Potency 31.6228 uM
- ABCB1 (ATP binding cassette subfamily B member 1)
- RAD52 (RAD52 DNA repair protein): AC50_uM 13.94 uM
- CYP2D6 (cytochrome P450 family 2 subfamily D member 6 (gene/pseudogene)): Potency 0.0316 uM; Potency 0.1995 uM
- CHRM1 (cholinergic receptor muscarinic 1)
- UBE2N (ubiquitin conjugating enzyme E2 N): IC50 13.424 uM; IC50 16.156 uM
- CHRM5 (cholinergic receptor muscarinic 5)
- MTOR (mechanistic target of rapamycin kinase): Potency 7.3621 uM
- PLA2G7 (phospholipase A2 group VII)
- HTR7 (5-hydroxytryptamine receptor 7)
- ATXN2 (ataxin 2): Potency 14.1254 uM
- MPHOSPH8 (M-phase phosphoprotein 8): Potency 28.1838 uM
- TDP1 (tyrosyl-DNA phosphodiesterase 1): Potency 5.8048 uM; Potency 20.5962 uM; Potency 23.1093 uM; Potency 29.0929 uM
- THPO (thrombopoietin): Potency 15.8489 uM
- HTR2C (5-hydroxytryptamine receptor 2C)
- HTR6 (5-hydroxytryptamine receptor 6)
- KCNH2 (potassium voltage-gated channel subfamily H member 2): Potency 3.9811 uM
- CYP1A2 (cytochrome P450 family 1 subfamily A member 2)
